Organism: Mus musculus
Source: MSigDB 2026.2.Mm, GO cellular component

Members (18):
Glmn, Ddb1, Cdkn1b, Det1, Cul4b, Rbx1, Trpc4ap, Cul4a, Ddb2, Dtl, Ercc8, Dda1, Dcaf1, Dcaf15, Crbn, Wdtc1, Arih1, Cop1

Set: GOCC_CUL4A_RING_E3_UBIQUITIN_LIGASE_COMPLEX
Cul4A-RING E3 ubiquitin ligase complex
Exact source: GO:0031464
